Organism: Homo sapiens
Source: DSigDB
Evidence: PubChem bioassay activity

Targets (2):
- APAF1 (apoptotic peptidase activating factor 1)
- APOBEC3G (apolipoprotein B mRNA editing enzyme catalytic subunit 3G)

Compound: pepstatin
